GO term: GDP-fucose transmembrane transporter activity
Species: Gallus gallus
Database: Gene Ontology annotations
Description: Enables the transfer of a GDP-fucose from one side of a membrane to the other. GDP-fucose is a substance composed of fucose in glycosidic linkage with guanosine diphosphate.
Identifier: GO:0005457
Parent terms: is a purine nucleotide-sugar transmembrane transporter activity
Aspect: molecular function
Evidence codes: IBA biological aspect of ancestor; IEA electronic annotation

Genes annotated directly (1):
- SLC35C1 (solute carrier family 35 member C1): enables, IBA; IEA
